# chemical compound accumulation: absent (oligosaccharide)

Organism: Saccharomyces cerevisiae S288C
Source: Saccharomyces Genome Database phenotype annotations

Genes whose perturbation gives this phenotype (1):
- PNG1 (peptide-N4-(N-acetyl-beta-glucosaminyl)asparagine amidase): null, classical genetics PMID:20150426

Parent terms: is a chemical compound accumulation: absent
